Organism: Homo sapiens
Source: miEAA, GO Annotations indirect mature

microRNAs (11):
hsa-miR-125b-5p, hsa-miR-126-3p, hsa-miR-130a-3p, hsa-miR-143-3p, hsa-miR-17-5p, hsa-miR-187-3p, hsa-miR-19a-3p, hsa-miR-203a-3p, hsa-miR-24-3p, hsa-miR-34a-5p, hsa-miR-452-5p

microRNA set: regulation of endothelial cell apoptotic process (GO:2000351)
